negative regulation of flagellated sperm motility
Mus musculus, Gene Ontology annotations

Any process that stops, prevents or reduces the frequency, rate or extent of flagellated sperm motility.

Identifier: GO:1901318
Parent terms: is a negative regulation of cilium movement; is a regulation of flagellated sperm motility; is a negative regulation of cilium-dependent cell motility; is a negative regulation of reproductive process
Regulates: negatively regulates flagellated sperm motility
Aspect: biological process
Evidence codes: IBA biological aspect of ancestor; IEA electronic annotation; ISO sequence orthology

Genes annotated directly (4):
- Wfdc6b (WAP four-disulfide core domain 6B): involved in, IBA
- Rgn (regucalcin): involved in, ISO
- Wfdc6a (WAP four-disulfide core domain 6A): involved in, IBA
- Eppin (epididymal peptidase inhibitor): involved in, IBA; IEA
